Gene list: TG(16:1(9Z)/22:6(4Z,7Z,10Z,13Z,16Z,19Z)/20:4(5Z,8Z,11Z,14Z))
Species: Homo sapiens
Database: Harmonizome dataset HMDB Metabolites of Enzymes
Link: http://www.hmdb.ca/metabolites/HMDB49040
Set type: metabolite
Association: protein-metabolite associations by manual literature curation
Measurement: association by literature curation

Genes (34):
- APOA1 (apolipoprotein A1)
- APOA4 (apolipoprotein A4)
- APOA5 (apolipoprotein A5)
- APOB (apolipoprotein B)
- APOC3 (apolipoprotein C3)
- APOE (apolipoprotein E)
- CD36 (CD36 molecule (CD36 blood group))
- CEL (carboxyl ester lipase)
- CES1 (carboxylesterase 1)
- CETP (cholesteryl ester transfer protein)
- CPT1A (carnitine palmitoyltransferase 1A)
- CPT1B (carnitine palmitoyltransferase 1B)
- CPT2 (carnitine palmitoyltransferase 2)
- DGAT1 (diacylglycerol O-acyltransferase 1)
- DGAT2 (diacylglycerol O-acyltransferase 2)
- LIPA (lipase A, lysosomal acid type)
- LIPC (lipase C, hepatic type)
- LIPE (lipase E, hormone sensitive type)
- LIPF (lipase F, gastric type)
- LIPG (lipase G, endothelial type)
- LPL (lipoprotein lipase)
- MGLL (monoglyceride lipase)
- MOGAT1 (monoacylglycerol O-acyltransferase 1)
- MOGAT2 (monoacylglycerol O-acyltransferase 2)
- MOGAT3 (monoacylglycerol O-acyltransferase 3)
- MTTP (microsomal triglyceride transfer protein)
- P4HB (prolyl 4-hydroxylase subunit beta)
- PLB1 (phospholipase B1)
- PNLIP (pancreatic lipase)
- PNLIPRP1 (pancreatic lipase related protein 1)
- PNLIPRP2 (pancreatic lipase related protein 2 (gene/pseudogene))
- PNPLA3 (patatin like domain 3, 1-acylglycerol-3-phosphate O-acyltransferase)
- PNPLA4 (patatin like domain 4, phospholipase and triacylglycerol lipase)
- SLC27A1 (solute carrier family 27 member 1)
